Testis Male 30-39
Homo sapiens, Enrichr library GTEx Tissues V8 2023

Set type: genes expressed above or below average in a tissue or tissue sample
Resource: https://gtexportal.org/home/

Up-regulated or higher (100):
ACSM4 ANKRD31 ANKRD60 ARGFX ASZ1 BEND2 C18orf63 C19orf84 CCDC172 CCDC73 CCNB3 CDC14C CRYGC DAZL DCAF12L1 DCAF4L1 DCAF4L2 DCAF8L1 DCAF8L2 DDX4 DDX43 DMRT1 DMRTB1 DMRTC2 DNAH8
DNAJC5G EPPIN ESX1 EXD1 FATE1 FBXO47 FOXR2 FSHR GSC2 HORMAD1 HORMAD2 HSF2BP KCNK13 KIAA1210 KIF4B LDHAL6B LRRC71 LUZP4 MAGEA10 MAGEA3 MAGEA6 MAGEB1 MAGEB2 MAGEB3 MAGEC1
MAGEC2 MAJIN MORC1 MOV10L1 MROH2B NLRP4 NUP210L PIWIL1 PIWIL2 POM121L2 PRDM14 PRND PRR23A RAD21L1 RAD51AP2 RAD9B RBM44 RBM46 REDIC1 RFPL4B RHOXF2 RNF17 SLC25A31 SMC1B SPATA22
SPO11 STK31 SYCP1 SYCP3 SYNGR4 TAF1L TAF7L TDRD1 TDRD15 TDRD5 TERB1 TERB2 TEX12 TEX14 TFDP3 TKTL1 TKTL2 TOPAZ1 TPTE TRIM60 TRPC5OS TSPYL6 TUBA3C ZNF728 ZNF99
